Organism: Homo sapiens
Source: Gene Ontology annotations
Aspect: biological process
Evidence codes: IEA electronic annotation

Genes annotated directly: involved in, IEA (20):
AKAP12 AVP BRD1 BTG2 DISC1 EPO FZD3 GHRL GRIA1 HNRNPD KCNJ3 MMP2 MSTN MT-CO1 NTRK1 OXT PRICKLE1 SOD2 TACR1 TACR2

Further genes annotated to more specific terms (11):
- ADSS2 (adenylosuccinate synthase 2)
- CALR (calreticulin)
- HPCA (hippocalcin)
- MYOG (myogenin)
- NEUROD2 (neuronal differentiation 2)
- NSMF (NMDA receptor synaptonuclear signaling and neuronal migration factor)
- PALM (paralemmin)
- PTEN (phosphatase and tensin homolog)
- REST (RE1 silencing transcription factor)
- SLC9A1 (solute carrier family 9 member A1)
- TRIM63 (tripartite motif containing 63)

GO term: response to electrical stimulus
Any process that results in a change in state or activity of a cell or an organism (in terms of movement, secretion, enzyme production, gene expression, etc.) as a result of an electrical stimulus.
Identifier: GO:0051602
Parent terms: is a response to abiotic stimulus
Child terms with annotated genes: response to electrical stimulus involved in regulation of muscle adaptation (2); cellular response to electrical stimulus (9)
